Organism: Homo sapiens
Source: ChEA3 tissue library, liver
Content: genes co-expressed with the factor in samples of this tissue

Co-expressed genes (300):
ZNF510, ZNF12, STRN, CDK13, TNKS2, QSER1, PKN2, SPAG9, USP47, ZFP91, PTAR1, RLF, BRWD1, EMSY, MED13, ZKSCAN8, ZNF644, UBXN7, ZNF146, SMC5, TOGARAM1, RPS6KB1, RNF169, ZZZ3, MIOS,
MKLN1, ZNF225, SENP6, SECISBP2L, TTC17, SNX13, ZNF227, FNBP4, PIKFYVE, TLK2, BTAF1, NAA25, UBE4A, RC3H2, SETX, MYSM1, OGA, RABEP1, RALGAPB, JMY, COPS2, VIRMA, GSK3B, TUT4, ZNF197,
NR2C2, DDX6, PRDM10, RANBP9, HECTD2, SLK, ZBTB11, DPY19L3, PTBP2, RICTOR, DNAJC21, TOPORS, NF1, SP3, TRAF6, SCAF11, ZNF654, MTX3, VPS13A, USP25, TRIP12, ARHGAP5, ZNF45, FBXO11, SF3B1,
RP11-192M23.1, IREB2, DMTF1, UBR5, PPP6R3, PRPF39, SCAF8, PURB, ZNF484, ZDHHC21, PIK3C2A, MAP3K2, SMARCAD1, PAXBP1, EXOC5, SOCS4, SYNJ1, RBM26, ZBTB6, LTN1, KLHL28, AKAP11, ADAM17, NIPBL, SETD2,
GTF3C3, LATS1, PCF11, DHX40, HIPK3, ZNF326, ZNF507, VCPIP1, RALGAPA1, HAUS6, ACAP2, KDM3A, CTDSPL2, OXSR1, NOL8, UBA6, ICE1, PUM1, ZNF222, ZDBF2, PJA2, CSDE1, ATP13A3, ZNF235, FKTN,
RB1CC1, ZNF621, ZFP30, TOP2B, ZFR, U2SURP, ZBTB1, BRAF, GTF2A1, GOLGB1, FOXJ3, CCNT2, ZMYM1, RMP64, CLASP2, NSD3, ZNF782, DLG1, TCEA1P4, ZNF224, CEBPZ, MTCO3P29, SOS1, PMS2, ZBTB44,
ANKRD17, CTC-325H20.7, CAPN7, PTBP3, ZNF84, PRP4K, ZSCAN12, PHF3, USP34, RANBP6, ERBIN, SMARCA5, FBXO28, FXR1, RYK, TNKS, DYRK1A, MAK16, RBBP6, CHD1, EPC2, PLEKHA8, WDR11, INTS2, ZBTB43,
RANBP2, APPBP2, MFN1, MED13L, CEP95, NPHP3, RIF1, TCF12, ATM, HECTD1, ZFC3H1, HEATR5B, RABGAP1, RNF111, ECPAS, FNIP1, PRR14L, CCNT1, TBC1D23, LARP4, TUT7, DMXL1, OTUD4, SMCHD1, TASOR,
SELENOI, SLC4A7, KLHL11, TSTD2, RAPGEF6, ATAD2B, S100PBP, LMBRD2, CYCSP24, PALS1, AHCTF1, ZMYM4, AC024937.2, WASHC4, MBTD1, BAZ1A, ATG14, RBM27, NUP160, ACVR2B, AHR, TRIM33, FEM1B, USP12, USP37,
WAC, BLTP1, SIRT1, CEP120, THRAP3, AKAP10, SUZ12, ANKIB1, PPP4R2, CEP290, ELL2, TRAPPC11, ARFGEF1, AC084219.2, TBC1D12, RASA1, ZNF304, UHRF2, OR5B21, UBR2, KLHL7, CEP350, AL109923.1, LRRC58, RNF38,
MATR3, DPP8, KIDINS220, BIRC2, THAP12, VPS50, PPP2R5E, CHD9, USP53, SREK1, RP11-146D12.6, RP11-327I22.3, TRPM7, RP11-330C7.3, OSTCP1, RSBN1, FUBP1, UBN2, R3HCC1L, RPL7AP2, SCYL2, ZNF658, CCDC14, TASOR2, FBXO45,
SUMO2P19, RBM12B, MIER3, DIP2B, CUL4B, PUM2, RP11-109N23.1, BRWD3, PICALM, ZC3H7A, CEP295, ZNF234, LEMD3, MEF2A, DENND4C, NAA30, ZFYVE16, ASXL2, RB1, DDX3X, ZNF597, DDHD2, ZNF317, NKAPD1, RSF1

Transcription factor: RBAK (RB associated KRAB zinc finger)
